Organism: Mus musculus
Source: Alliance of Genome Resources disease annotations
Evidence codes: IEA electronic annotation

Associated genes (1):
- Alpk3 (alpha-kinase 3): implicated via orthology, IEA based on ALPK3 (Hsa)

Disease: hypertrophic cardiomyopathy 27
A familial hypertrophic cardiomyopathy characterized by biventricular involvement and atypical distribution of hypertrophy that has material basis in homozygous or compound heterozygous mutation in the ALPK3 gene on chromosome 15q25.3.
Identifier: DOID:0061102
Synonyms: CMH27; familial hypertrophic cardiomyopathy 27
Parent terms: is a autosomal recessive disease; is a familial hypertrophic cardiomyopathy
